# crp-1 iModulon

Organism: Salmonella enterica Typhimurium LT2
Source: iModulonDB, dataset core
Method: independent component analysis of an RNA expression compendium
Expression variance explained: 0.55%

Member genes:
- sdhA (STM0734): succinate dehydrogenase, flavoprotein subunit [Energy production and conversion]
- sdhB (STM0735): succinate dehydrogenase, Fe-S protein [Energy production and conversion]
- mglC (STM2188): methyl-galactoside transport protein [Carbohydrate transport and metabolism]
- mglA (STM2189): galactose (methyl-galactoside) transport protein [Carbohydrate transport and metabolism]
- mglB (STM2190): galactose transport protein [Carbohydrate transport and metabolism]
- dctA (STM3614): DAACS family C4-dicarboxylic acids transport protein [Intracellular trafficking, secretion, and vesicular transport]
- lldR (STM3693): putative transcriptional GntR family regulator for lct operon [Transcription]
- rbsK (STM3885): ribokinase [Coenzyme transport and metabolism]
- rbsR (STM3886): transcriptional repressor for rbs operon (GalR/LacI family) [Transcription]

Regulator: crp
Category: Uncharacterized
Overlap with the known regulon: precision 2%, recall 100%
